delayed negative regulation of protein kinase activity during mitosis
Schizosaccharomyces pombe, PomBase single-locus phenotype annotations

A regulation phenotype observed in the vegetative growth phase of the life cycle in which negative regulation of a protein kinase activity begins later than normal during mitosis.

Identifier: FYPO:0005716
Synonyms: delayed negative regulation of protein kinase activity during mitosis during vegetative growth; delayed onset of negative regulation of protein kinase activity during mitosis
Parent terms: is a abnormal regulation of catalytic activity

Genes whose perturbation gives this phenotype (1):
- dma1 (mitotic spindle checkpoint ubiquitin ligase Dma1): dma1+ (wild_type, Overexpression, Western blot assay) PMID:8978687
